Epithelial ovarian cancer
Homo sapiens, miEAA, MNDR precursor

microRNAs (25):
- hsa-mir-373
- hsa-mir-100
- hsa-mir-145
- hsa-mir-7-1
- hsa-mir-150
- hsa-mir-155
- hsa-let-7d
- hsa-mir-182
- hsa-mir-337
- hsa-mir-432
- hsa-mir-184
- hsa-mir-140
- hsa-mir-193a
- hsa-mir-152
- hsa-mir-331
- hsa-mir-21
- hsa-mir-302c
- hsa-mir-376b
- hsa-mir-372
- hsa-mir-377
- hsa-mir-192
- hsa-let-7a-3
- hsa-mir-26b
- hsa-mir-99a
- hsa-mir-495
